Organism: Homo sapiens
Source: miEAA, GO Annotations indirect mature

microRNAs (156):
hsa-let-7b-5p, hsa-let-7c-5p, hsa-let-7i-3p, hsa-miR-1-3p, hsa-miR-103a-3p, hsa-miR-106a-5p, hsa-miR-122-5p, hsa-miR-1236-3p, hsa-miR-1238-3p, hsa-miR-128-1-5p, hsa-miR-128-3p, hsa-miR-130a-3p, hsa-miR-130b-5p, hsa-miR-132-3p, hsa-miR-135b-5p, hsa-miR-141-5p, hsa-miR-144-3p, hsa-miR-145-5p, hsa-miR-146a-5p, hsa-miR-1470, hsa-miR-15a-5p, hsa-miR-15b-5p, hsa-miR-16-5p, hsa-miR-17-5p, hsa-miR-181a-5p,
hsa-miR-185-5p, hsa-miR-192-5p, hsa-miR-195-5p, hsa-miR-19b-3p, hsa-miR-204-5p, hsa-miR-20b-5p, hsa-miR-21-5p, hsa-miR-211-5p, hsa-miR-2115-5p, hsa-miR-214-3p, hsa-miR-215-5p, hsa-miR-218-5p, hsa-miR-223-3p, hsa-miR-2276-5p, hsa-miR-23a-3p, hsa-miR-24-3p, hsa-miR-26b-5p, hsa-miR-29b-1-5p, hsa-miR-29b-3p, hsa-miR-3124-3p, hsa-miR-3148, hsa-miR-3161, hsa-miR-3163, hsa-miR-3182, hsa-miR-3183,
hsa-miR-324-3p, hsa-miR-331-3p, hsa-miR-335-3p, hsa-miR-339-5p, hsa-miR-3613-3p, hsa-miR-3646, hsa-miR-3662, hsa-miR-3667-5p, hsa-miR-3689a-5p, hsa-miR-3689b-5p, hsa-miR-3689e, hsa-miR-3689f, hsa-miR-375-3p, hsa-miR-3927-5p, hsa-miR-3978, hsa-miR-422a, hsa-miR-424-5p, hsa-miR-4287, hsa-miR-4446-5p, hsa-miR-4469, hsa-miR-4520-2-3p, hsa-miR-4520-3p, hsa-miR-4524a-5p, hsa-miR-4524b-5p, hsa-miR-4529-3p,
hsa-miR-4652-3p, hsa-miR-4659a-3p, hsa-miR-4659b-3p, hsa-miR-4667-3p, hsa-miR-4668-5p, hsa-miR-4685-3p, hsa-miR-4691-5p, hsa-miR-4713-5p, hsa-miR-4723-3p, hsa-miR-4753-3p, hsa-miR-4755-5p, hsa-miR-4768-5p, hsa-miR-4778-3p, hsa-miR-4778-5p, hsa-miR-491-5p, hsa-miR-497-5p, hsa-miR-499a-3p, hsa-miR-5006-3p, hsa-miR-503-5p, hsa-miR-5088-3p, hsa-miR-516a-3p, hsa-miR-516b-3p, hsa-miR-548ac, hsa-miR-548ae-3p, hsa-miR-548ah-3p,
hsa-miR-548aj-3p, hsa-miR-548am-3p, hsa-miR-548aq-3p, hsa-miR-548as-3p, hsa-miR-548bb-3p, hsa-miR-548d-3p, hsa-miR-548h-3p, hsa-miR-548j-3p, hsa-miR-548x-3p, hsa-miR-548z, hsa-miR-5571-5p, hsa-miR-5591-3p, hsa-miR-574-3p, hsa-miR-582-5p, hsa-miR-590-5p, hsa-miR-607, hsa-miR-6124, hsa-miR-623, hsa-miR-627-3p, hsa-miR-627-5p, hsa-miR-629-3p, hsa-miR-633, hsa-miR-642a-5p, hsa-miR-646, hsa-miR-6515-3p,
hsa-miR-660-5p, hsa-miR-663a, hsa-miR-670-5p, hsa-miR-6749-3p, hsa-miR-675-5p, hsa-miR-6769b-3p, hsa-miR-6780a-3p, hsa-miR-6792-3p, hsa-miR-6798-3p, hsa-miR-6809-3p, hsa-miR-6832-3p, hsa-miR-6833-3p, hsa-miR-6838-5p, hsa-miR-6846-3p, hsa-miR-6867-3p, hsa-miR-6875-3p, hsa-miR-6892-3p, hsa-miR-7106-3p, hsa-miR-7113-3p, hsa-miR-7162-5p, hsa-miR-744-5p, hsa-miR-7844-5p, hsa-miR-7850-5p, hsa-miR-8066, hsa-miR-8077,
hsa-miR-877-3p, hsa-miR-9-5p, hsa-miR-924, hsa-miR-92a-3p, hsa-miR-93-5p, hsa-miR-96-5p

microRNA set: positive regulation of cardiac muscle cell differentiation (GO:2000727)
